MP_ABSENT_LINEAR_VESTIBULAR_EVOKED_POTENTIAL
Mus musculus, MSigDB 2026.2.Mm, Mammalian Phenotype Ontology

absence of the biphasic response elicited by linear acceleration transients (usually jerk pulses to an animal's head)

Exact source: MP:0004813

Members (20):
Ush1g, Myo7a, Tmie, Kcne1, Cyba, Espn, Pou3f4, Kcna10, Sobp, Slc30a4, Ap3d1, Otop1, Mbp, Myo6, Nox3, Cdh23, Atp2b2, Hr, Sptbn4, Pcdh15
